microRNA set: TGIF1
Species: Homo sapiens
Database: miEAA, NPInter mature

microRNAs (155):
hsa-miR-1-3p, hsa-miR-101-3p, hsa-miR-1183, hsa-miR-1229-3p, hsa-miR-1253, hsa-miR-128-3p, hsa-miR-1283, hsa-miR-1285-3p, hsa-miR-129-2-3p, hsa-miR-1292-5p, hsa-miR-1299, hsa-miR-130a-3p, hsa-miR-130b-3p, hsa-miR-132-3p, hsa-miR-1324, hsa-miR-134-5p, hsa-miR-139-3p, hsa-miR-141-3p, hsa-miR-142-3p, hsa-miR-144-3p, hsa-miR-146a-3p, hsa-miR-146b-3p, hsa-miR-148a-3p, hsa-miR-148b-3p, hsa-miR-155-3p,
hsa-miR-16-2-3p, hsa-miR-182-3p, hsa-miR-186-3p, hsa-miR-194-5p, hsa-miR-195-3p, hsa-miR-199a-3p, hsa-miR-199b-3p, hsa-miR-19a-3p, hsa-miR-19b-1-5p, hsa-miR-19b-2-5p, hsa-miR-204-5p, hsa-miR-2052, hsa-miR-2053, hsa-miR-206, hsa-miR-211-5p, hsa-miR-2116-3p, hsa-miR-2117, hsa-miR-212-3p, hsa-miR-216a-3p, hsa-miR-216b-5p, hsa-miR-22-3p, hsa-miR-222-3p, hsa-miR-23a-3p, hsa-miR-23b-3p, hsa-miR-23c,
hsa-miR-25-3p, hsa-miR-27a-3p, hsa-miR-27b-3p, hsa-miR-299-3p, hsa-miR-301a-3p, hsa-miR-301b-3p, hsa-miR-302b-3p, hsa-miR-302d-3p, hsa-miR-3065-3p, hsa-miR-3118, hsa-miR-3121-3p, hsa-miR-3129-5p, hsa-miR-3133, hsa-miR-3136-5p, hsa-miR-3143, hsa-miR-3144-3p, hsa-miR-3145-3p, hsa-miR-3148, hsa-miR-3163, hsa-miR-3168, hsa-miR-3171, hsa-miR-3179, hsa-miR-32-3p, hsa-miR-3202, hsa-miR-320a-3p,
hsa-miR-320b, hsa-miR-320c, hsa-miR-320d, hsa-miR-320e, hsa-miR-323a-3p, hsa-miR-340-3p, hsa-miR-342-3p, hsa-miR-34b-3p, hsa-miR-363-3p, hsa-miR-367-3p, hsa-miR-374a-3p, hsa-miR-374b-3p, hsa-miR-410-3p, hsa-miR-412-3p, hsa-miR-4251, hsa-miR-4261, hsa-miR-4263, hsa-miR-4264, hsa-miR-4265, hsa-miR-4273, hsa-miR-4277, hsa-miR-4295, hsa-miR-4296, hsa-miR-4303, hsa-miR-432-3p,
hsa-miR-4322, hsa-miR-4324, hsa-miR-4329, hsa-miR-450b-3p, hsa-miR-452-3p, hsa-miR-454-3p, hsa-miR-455-3p, hsa-miR-491-3p, hsa-miR-494-3p, hsa-miR-495-3p, hsa-miR-507, hsa-miR-518a-3p, hsa-miR-524-3p, hsa-miR-527, hsa-miR-543, hsa-miR-545-3p, hsa-miR-548a-5p, hsa-miR-548b-3p, hsa-miR-548c-3p, hsa-miR-548d-3p, hsa-miR-548h-5p, hsa-miR-548i, hsa-miR-548j-5p, hsa-miR-548l, hsa-miR-548n,
hsa-miR-548v, hsa-miR-548w, hsa-miR-551b-3p, hsa-miR-557, hsa-miR-559, hsa-miR-561-3p, hsa-miR-562, hsa-miR-570-3p, hsa-miR-577, hsa-miR-578, hsa-miR-582-3p, hsa-miR-605-5p, hsa-miR-612, hsa-miR-613, hsa-miR-622, hsa-miR-630, hsa-miR-636, hsa-miR-641, hsa-miR-655-3p, hsa-miR-656-3p, hsa-miR-7-1-3p, hsa-miR-7-2-3p, hsa-miR-802, hsa-miR-873-5p, hsa-miR-890,
hsa-miR-92a-1-5p, hsa-miR-92b-3p, hsa-miR-936, hsa-miR-942-5p, hsa-miR-943
